Organism: Homo sapiens
Source: miEAA, NPInter mature

microRNAs (1):
- hsa-miR-106a-3p

microRNA set: RP11-557H15.2
